Organism: Homo sapiens
Source: GeneSigDB
Tissue: Bone
Study organism: Human
Platform: Incyte Genomics
Source paper: PMID 16166288, Table41

Genes (43):
- AMPD2 (adenosine monophosphate deaminase 2)
- BPTF (bromodomain PHD finger transcription factor)
- CDC123 (cell division cycle 123)
- CDC20 (cell division cycle 20)
- CDK11A (cyclin dependent kinase 11A)
- CENPA (centromere protein A)
- CHEK1 (checkpoint kinase 1)
- CLK3 (CDC like kinase 3)
- CMC4 (C-X9-C motif containing 4)
- DDAH1 (dimethylarginine dimethylaminohydrolase 1)
- EFNB2 (ephrin B2)
- GDI1 (GDP dissociation inhibitor 1)
- HSD17B10 (hydroxysteroid 17-beta dehydrogenase 10)
- HSPA4 (heat shock protein family A (Hsp70) member 4)
- IL6ST (interleukin 6 cytokine family signal transducer)
- LIG1 (DNA ligase 1)
- MATR3 (matrin 3)
- MCM2 (minichromosome maintenance complex component 2)
- MS4A3 (membrane spanning 4-domains A3)
- NDUFS5 (NADH:ubiquinone oxidoreductase subunit S5)
- NUS1 (NUS1 dehydrodolichyl diphosphate synthase subunit)
- OXCT1 (3-oxoacid CoA-transferase 1)
- PDCD5 (programmed cell death 5)
- PJA2 (praja ring finger ubiquitin ligase 2)
- PRICKLE3 (prickle planar cell polarity protein 3)
- RBM25 (RNA binding motif protein 25)
- RBMX (RNA binding motif protein X-linked)
- RHOQ (ras homolog family member Q)
- SCFD1 (sec1 family domain containing 1)
- SDHB (succinate dehydrogenase complex iron sulfur subunit B)
- SMARCA1 (SNF2 related chromatin remodeling ATPase 1)
- SMARCE1 (SWI/SNF related BAF chromatin remodeling complex subunit E1)
- SMC4 (structural maintenance of chromosomes 4)
- SNRPN (small nuclear ribonucleoprotein polypeptide N)
- TMPO (thymopoietin)
- TREM2 (triggering receptor expressed on myeloid cells 2)
- TTL (tubulin tyrosine ligase)
- TWIST1 (twist family bHLH transcription factor 1)
- UBE2A (ubiquitin conjugating enzyme E2 A)
- UBE2D2 (ubiquitin conjugating enzyme E2 D2)
- USP32 (ubiquitin specific peptidase 32)
- WDR83OS (WD repeat domain 83 opposite strand)
- ZNF184 (zinc finger protein 184)

Signature: Bone_Man05_45genes
Table 4. Detailed information of 45 predictor genes in the chemoresistance prediction model
